XCL1 (Homo sapiens): relations recorded in curated interaction databases

XCL1 interacts with ADGRV1 (IntAct/BioGRID) [PMID 28514442]; BNC1 (IntAct) [PMID 33179750]; CCL11 (IntAct/BioGRID) [PMID 28381538]; CCL13 (IntAct/BioGRID) [PMID 28381538]; CCL21 (IntAct/BioGRID) [PMID 28381538]; CCL24 (IntAct/BioGRID) [PMID 28381538]; CCL26 (IntAct/BioGRID) [PMID 28381538]; CCL28 (IntAct/BioGRID) [PMID 28381538]; CCL5 (IntAct/BioGRID) [PMID 28381538]; COL6A2 (IntAct/BioGRID) [PMID 28514442]; CXCL10 (IntAct/BioGRID) [PMID 28381538]; CXCL11 (IntAct/BioGRID) [PMID 28381538]; CXCL12 (IntAct/BioGRID) [PMID 28381538]; CXCL14 (IntAct/BioGRID) [PMID 28381538]; CXCL17 (IntAct/BioGRID) [PMID 28381538]; CXCL2 (IntAct/BioGRID) [PMID 28381538]; CXCL9 (IntAct/BioGRID) [PMID 28381538]; EBF3 (IntAct) [PMID 33179750]; ETV3 (IntAct) [PMID 33179750]; FAT3 (IntAct/BioGRID) [PMID 28514442]; FAT4 (IntAct/BioGRID) [PMID 28514442, 33961781]; FSTL1 (IntAct/BioGRID) [PMID 28514442]; HEY2 (IntAct) [PMID 33179750]; HSPA5 (BioGRID) [PMID 33961781]; IRX6 (IntAct) [PMID 33179750].
XCL1 interacts with KRTAP10-3 (BioGRID) [PMID 25416956]; MAX (IntAct) [PMID 33179750]; MEIS1 (IntAct) [PMID 33179750]; MEIS2 (IntAct) [PMID 33179750]; MITF (IntAct) [PMID 33179750]; MSC (IntAct) [PMID 33179750]; NR2C2 (IntAct) [PMID 33179750]; NR2F1 (IntAct) [PMID 33179750]; NR2F2 (IntAct) [PMID 33179750]; NR2F6 (IntAct) [PMID 33179750]; PF4 (IntAct/BioGRID) [PMID 28381538]; PF4V1 (IntAct/BioGRID) [PMID 28381538]; RUNX1 (IntAct) [PMID 33179750]; RUNX3 (IntAct) [PMID 33179750]; RXRG (IntAct) [PMID 33179750]; SMAD4 (IntAct) [PMID 33179750]; TBX19 (IntAct) [PMID 33179750]; TBX20 (IntAct) [PMID 33179750]; TBX22 (IntAct) [PMID 33179750]; TBXT (IntAct) [PMID 33179750]; TFEC (IntAct) [PMID 33179750]; TGIF1 (IntAct) [PMID 33179750]; TGIF2LX (IntAct) [PMID 33179750]; TUBB3 (IntAct/BioGRID) [PMID 28514442, 33961781]; TUBB8 (IntAct/BioGRID) [PMID 28514442, 33961781].
XCL1 interacts with USF1 (IntAct) [PMID 33179750]; USF2 (IntAct) [PMID 33179750]; VCAN (HPRD) [PMID 11083865]; XCR1 (HPRD) [PMID 9632725]; ZIC1 (IntAct) [PMID 33179750].